Organism: Homo sapiens
Source: miEAA, miRTarBase mature

microRNAs (11):
- hsa-miR-181a-5p
- hsa-miR-3613-3p
- hsa-miR-371a-5p
- hsa-miR-371b-5p
- hsa-miR-372-5p
- hsa-miR-373-5p
- hsa-miR-4775
- hsa-miR-548c-3p
- hsa-miR-590-3p
- hsa-miR-616-5p
- hsa-miR-7-5p

microRNA set: ATF7IP2
